TET1
Homo sapiens, Enrichr library Transcription Factor PPIs

Set type: proteins that physically interact with the named protein or belong to its complex

Genes (9):
HDAC1, HDAC2, SIN3A, POU5F1, ARID4B, RBBP7, SAP130, SAP30, MBD3
